Organism: Homo sapiens
Source: Probes & Drugs

Targets (4):
- MMP1 (matrix metallopeptidase 1): biochemical pActivity 8.64
- MMP13 (matrix metallopeptidase 13): biochemical pActivity 8.87
- MMP3 (matrix metallopeptidase 3): biochemical pActivity 7.06
- MMP9 (matrix metallopeptidase 9): biochemical pActivity 8.62

Compound: RO-32-3555
